Disease: dilated cardiomyopathy 1I
Species: Mus musculus
Database: Rat Genome Database disease ontology annotations
Description: A dilated cardiomyopathy that has material basis in mutation in the DES gene on chromosome 2q35.
Identifier: DOID:0110431
Synonyms: CMD1I
Parent terms: is a monogenic disease; is a dilated cardiomyopathy
Evidence codes: IAGP association of genotype and phenotype; ISO sequence orthology

Genes annotated directly (2):
- Mybpc3 (myosin binding protein C, cardiac): ISO from ClinVar PMID:11499719
- Des (desmin): IAGP from MouseDO; ISO from CTD; ISO from OMIM; 1 more
